Organism: Mus musculus
Source: Enrichr library MGI Mammalian Phenotype Level 4 2024
Set type: genes associated with a phenotype
Resource: http://www.informatics.jax.org/

Genes (34):
Abcg1, Acadvl, Agpat2, Cdkn1c, Cebpa, Cebpb, Cebpd, Ces1g, Cidec, Cspg4, Edn2, Fabp3, Gnas, Gpr68, Hadhb, Kdm3a, Lipa, Lipe, Lpin1, Lrp6, Opa3, Pik3r1, Plin1, Pnpla2, Pou3f2,
Pparg, Ppargc1a, Ppargc1b, Ripk1, Sc5d, Sim1, Taf7l, Tk2, Zbtb22

Set: Abnormal Brown Adipose Tissue Morphology MP:0002971
